Gene set: rab14
Organism: Homo sapiens
Source: Harmonizome dataset GeneRIF Biological Term Annotations
Set type: biological term
Association: gene-biological term associations from literature-supported statements describing functions of genes
Measurement: association by literature curation
RAB14, member RAS oncogene family. RAB14 belongs to the large RAB family of low molecular mass GTPases that are involved in intracellular membrane trafficking. These proteins act as molecular switches that flip between an inactive GDP-bound state and an active GTP-bound state in which they recruit downstream effector proteins onto membranes (Junutula et al., 2004 [PubMed 15004230]).[supplied by OMIM, Mar 2009] (NCBI Entrez Gene Database, 51552)

Genes (17):
RAB39B DENND6A RAB11FIP1 ANXA2 RAB6A RAB5A RAB30 RUFY1 RAB43 RAB14 RAB8A MIR144 MYO5A RAB4A MMP14 LNPEP MIR451A
